Organism: Homo sapiens
Source: Harmonizome dataset DISEASES Text-mining Gene-Disease Association Evidence Scores
Set type: disease
Association: gene-disease associations from automated text-mining of biomedical literature
Measurement: association by text-mining

Genes (73):
MDS2, ALB, NHS, OSCAR, ZC3H12D, TTR, ABRA, IARS2, FGF2, PCP2, PPP6R3, BSN, NT5C, PTPN7, CRP, CDC5L, TIMM13, MAGEE1, FCF1, CYTIP, SLC17A5, FBXW2, NALF2, PRRC2A, PRKCZ,
IGLV3-10, MAD2L2, PDGFB, PEG10, DCN, TACR2, PIK3C2A, TF, FTH1, FTL, MATK, NGF, UBAP1, NDUFS2, MID2, SUCLG2, NDUFAB1, FN1, NOCT, PER1, MB, TCF4, TAS1R3, ELANE, NDUFS7,
GAN, WIPF2, FOXO3, PEPD, NME1-NME2, IBSP, HBA2, APEH, TGFB1, CALCR, SRI, CSF1, CST7, TKT, SLPI, BCHE, NME2, FBXO32, OR10T2, ITGA2, F2, HLA-DQB1, MDK

Gene set: chronic ulcer of skin
